Organism: Homo sapiens
Source: Harmonizome dataset Klijn et al., Nat. Biotechnol., 2015 Cell Line Gene Mutation Profiles
Set type: cell line
Association: gene-cell line associations by mutation of gene in cell line
Measurement: single nucleotide polymorphism by microarray

Genes (66):
CDCA7, PUM3, ZNF462, NDUFAF7, GOLGA3, SMAD4, KRT75, MYO18A, PTGIS, SORL1, DSP, PALM, APC, NAT9, RPGR, CTSF, TNRC18, TNIP1, ZDHHC11, PPP1R9B, SMC2, GREB1, CENPB, KNTC1, TRMT44,
TFEB, CCDC90B, UNC50, TP53, SLC25A37, FBRSL1, MAPK8IP3, ARL17A, NLK, MACF1, KHK, REST, NCKAP1, FAT4, TGM1, ZBTB4, TRIO, FBXL18, SF3B1, DDX51, ZCCHC2, P2RY11, PREPL, TCTN3, COL4A1,
EXOC4, BCL9L, OGDH, PRKDC, TJP3, MIDN, PPAN-P2RY11, ZNF623, ZNF318, PPP1R3F, DIPK1B, MGAT4A, KLHL8, ALPG, PEX6, SLC30A7

Gene list: NCI-H2595
cell line derived from lung (Klijn et al., Nat. Biotechnol., 2015)
